Organism: Mus musculus
Source: miEAA, miRTarBase mature

microRNAs (9):
- mmu-miR-590-3p
- mmu-miR-297b-5p
- mmu-miR-129-5p
- mmu-miR-675-3p
- mmu-miR-3471
- mmu-miR-188-5p
- mmu-miR-183-5p
- mmu-miR-297a-5p
- mmu-miR-297c-5p

microRNA set: Nsd2
